extracellularly glutamate-gated chloride channel activity
Drosophila melanogaster, Gene Ontology annotations

Enables the transmembrane transfer of a chloride ion by a channel that opens when glutamate is bound by the channel complex or one of its constituent parts on the extracellular side of the plasma membrane.

Identifier: GO:0008068
Synonyms: extracellular-glutamate-gated chloride channel activity
Parent terms: is a extracellularly glutamate-gated ion channel activity; is a chloride channel activity; is a ligand-gated monoatomic anion channel activity
Aspect: molecular function
Evidence codes: IDA direct assay; IEA electronic annotation

Genes annotated directly (1):
- GluClalpha (Glutamate-gated chloride channel subunit alpha): enables, IDA PMID:8702744; IEA
